Phenotype: Increased subcutaneous truncal adipose tissue
Species: Homo sapiens
Database: Human Phenotype Ontology gene annotations
Description: The presence of an abnormally increased amount of subcutaneous adipose tissue in the trunk of the body.
Identifier: HP:0009003
Synonyms: Abundant adipose panniculus; Increased fat below the skin in trunk
Parent terms: is a Abnormality of subcutaneous fat tissue; is a Increased adipose tissue

Genes with this phenotype in their diseases (2):
- POLR3A (RNA polymerase III subunit A): Wiedemann-Rautenstrauch syndrome (ORPHA:3455, frequent)
- NOTCH3 (notch receptor 3): familial partial lipodystrophy type 1 (OMIM:608600)
